538 min post first-cleavage Ce
Caenorhabditis elegans, WormBase development annotations

The time period encompassing the 538th minute post first cleavage at 20 Centigrade with respect to Sulston's lineage tree.

Identifier: WBls:0000649
Parent terms: is a occurrent; is a C. elegans life stage occurring during 3-fold embryo; part of 3-fold embryo Ce

Genes expressed at this stage: WBPaper00040986 (56):
tbx-8, elt-1, myrf-2, swsn-7, ceh-16, rbm-26, glp-1, nhr-49, ceh-43, sdz-28, mab-5, egl-5, ama-1, cdc-5L, nhr-68, nhr-171, cep-1, lsy-27, madf-10, nfyb-1, mnm-2, moe-3, die-1, F21D5.9, ceh-41,
nhr-23, egl-27, sup-37, C25D7.10, ttx-3, zip-8, unc-130, pha-4, saeg-2, eor-1, lin-26, dsl-1, pgp-3, ges-1, rad-54.L2, attf-4, ceh-21, cnd-1, elt-6, gadr-1, nhr-69, ceh-6, tps-2, C50F7.5, dhhc-10,
R144.3, alr-1, nhr-25, lin-39, fkh-4, pal-1
